Organism: Homo sapiens
Source: DisGeNET, all sources
Class: Disease or Syndrome

Score 0.1 to 0.3 (1):
TP53

Score below 0.1, mostly text-mined (9):
BRCA1, BRCA2, CSHL1, DRC4, RBPJ, MDM2, CHEK2, SMPX, POT1

Disease: Li-Fraumeni-Like Syndrome
UMLS: C2675080
